Organism: Homo sapiens
Source: Rat Genome Database disease ontology annotations
Evidence codes: IAGP association of genotype and phenotype

Genes annotated directly (1):
- SRCAP (Snf2 related CREBBP activator protein): IAGP from ClinVar; IAGP from OMIM; IAGP from ClinVar PMID:16199547; 2 more

Disease: DEVELOPMENTAL DELAY, HYPOTONIA, MUSCULOSKELETAL DEFECTS, AND BEHAVIORAL ABNORMALITIES
This disease is an early-onset neurodevelopmental disorder and is characterized by developmental delay, hypotonia, musculoskeletal defects, and behavioral abnormalities.
Identifier: DOID:9004230
Synonyms: DEHMBA
Parent terms: is a disease of mental health; is a Muscle Hypotonia; is a Developmental Disabilities
